# telomerase holoenzyme complex

Organism: Canis lupus familiaris
Source: Gene Ontology annotations
Aspect: cellular component
Evidence codes: IBA biological aspect of ancestor; IEA electronic annotation; ISS sequence or structural similarity

Telomerase is a ribonucleoprotein enzyme complex, with a minimal catalytic core composed of a catalytic reverse transcriptase subunit and an RNA subunit that provides the template for telomeric DNA addition. In vivo, the holoenzyme complex often contains additional subunits.

Genes annotated directly (4):
- SMG5 (SMG5 nonsense mediated mRNA decay factor): part of, IBA; IEA
- SMG6 (SMG6 nonsense mediated mRNA decay factor): part of, IBA; IEA
- TEP1 (telomerase associated protein 1): part of, IBA; IEA
- TERT (telomerase reverse transcriptase): part of, IEA; ISS

Genes annotated directly: part of, IEA (10):
ACD, DKC1, GNL3L, LSM11, NAT10, NHP2, NVL, SMG7, SNRPB, WRAP53

Identifier: GO:0005697
Parent terms: is a nuclear protein-containing complex; is a catalytic complex; is a ribonucleoprotein complex
Child terms with annotated genes: telomerase catalytic core complex (1); box H/ACA telomerase RNP complex (2)
